Pseudoderopeltis foveolata: curated Gene Ontology annotations
Source: UniProt-GOA
Evidence codes: EXP inferred from experiment

extracellular region (cellular component, GO:0005576)
- P84376 (Periviscerokinin-2.1): located in, EXP PMID:15626499
